Phenotype: Hypernatremic dehydration
Species: Homo sapiens
Database: Human Phenotype Ontology gene annotations
Identifier: HP:0004906
Parent terms: is a Hypertonic dehydration

Genes with this phenotype in their diseases (5):
- AQP2 (aquaporin 2): Arginine vasopressin resistance (ORPHA:223, very frequent)
- KRT10 (keratin 10): epidermolytic hyperkeratosis 2B, autosomal recessive (OMIM:620707, 1/4)
- AVPR2 (arginine vasopressin receptor 2): Arginine vasopressin resistance (ORPHA:223, very frequent)
- SPINK5 (serine peptidase inhibitor Kazal type 5): Netherton syndrome (OMIM:256500, 20/49); Netherton syndrome (ORPHA:634, occasional)
- CA12 (carbonic anhydrase 12): isolated hyperchlorhidrosis (OMIM:143860, 5/7)
